Gene list: MP_OLIGURIA
Species: Mus musculus
Database: MSigDB 2026.2.Mm, Mammalian Phenotype Ontology
Description: a reduction in the volume of urine produced and excreted; however, some urine is still produced
Exact source: MP:0003620

Members (22):
- Ptger1 (prostaglandin E receptor 1 (subtype EP1))
- Gpr4 (G protein-coupled receptor 4)
- Cybb (cytochrome b-245, beta polypeptide)
- Tgfb1 (transforming growth factor, beta 1)
- Phex (phosphate regulating endopeptidase homolog, X-linked)
- Cisd2 (CDGSH iron sulfur domain 2)
- Ncoa3 (nuclear receptor coactivator 3)
- Braf (B-Raf proto-oncogene, serine/threonine kinase)
- Ptprc (protein tyrosine phosphatase receptor type C)
- Slc26a7 (solute carrier family 26, member 7)
- Agtr1a (angiotensin II receptor, type 1a)
- Pou3f3 (POU domain, class 3, transcription factor 3)
- Scnn1g (sodium channel, nonvoltage-gated 1 gamma)
- Cyp4a10 (cytochrome P450, family 4, subfamily a, polypeptide 10)
- Actg2 (actin, gamma 2, smooth muscle, enteric)
- Mmp17 (matrix metallopeptidase 17)
- Vav2 (vav guanine nucleotide exchange factor 2)
- Adm (adrenomedullin)
- Wnk1 (WNK lysine deficient protein kinase 1)
- Thra (thyroid hormone receptor alpha)
- Cyp11b2 (cytochrome P450, family 11, subfamily b, polypeptide 2)
- Mmut (methylmalonyl-Coenzyme A mutase)
